Organism: Xenopus tropicalis
Source: Xenbase phenotype annotations

Genes whose perturbation gives this phenotype (1):
- bcor (BCL6 corepressor): morpholino injection PMID:17517692

Phenotype: abnormally inverted heart
Abnormal(ly) inverted of heart (Temporary definition).
Identifier: XPO:0115353
